Transcription factor: SETDB1 (SET domain bifurcated histone lysine methyltransferase 1)
Species: Homo sapiens
Database: ChEA3 tissue library, lymphatic
Content: genes co-expressed with the factor in samples of this tissue

Co-expressed genes (300):
NRF1, ZNF324B, NDOR1, RP11-216N14.7, RP11-548H18.2, CLK3, GALK2, EWSR1, ZFAND4, TEP1, C2orf42, PKD2L1, TOP3B, NEK9, PSD4, PRR14L, SULT1B1, IL6STP1, ZNF736, CCDC69, DHX8, RIPK3, ACSBG2, TENT2, TMC6,
H2BC19P, AC108868.3, RPL36AP48, C1orf74, POLR2CP1, TUBBP2, CTD-2647E9.1, NR2C2, S100PBP, TXNDC16, CH17-260O16.1, MS4A6E, EIF3FP3, ADAMTS20, STMN1P1, HEATR5B, DOCK2, CNOT2, FADS6, TTC23L, MEMO1P1, C19orf47, CRIPTOP5, MPRIPP1, C20orf144,
RP11-228M15.1, OR14K1, FPR2, CTC-329H14.1, CTD-2561J22.3, DNAAF8, RP11-536C10.12, RP13-383K5.4, TRMT1L, RP11-117N2.2, ASB16, TGIF2-RAB5IF, ZNF646, ZNF776, RP11-540D14.8, ST8SIA4, FABP5P11, RP11-326E7.1, ZFYVE9P1, DCLRE1C, RP11-46A10.6, PRPF40B, TBC1D3JP, RP11-261C10.8, RPL26P19,
RP11-397G5.2, KRT8P31, RP11-472B18.1, CBX3P9, ZNF235, SLC9B1, HK2P1, IGHV1OR15-3, PDILT, THRAP3P1, PUDPP2, UNC93B3, FTH1P11, CRIPTOP6, TCEAL6, RAB4B-EGLN2, MRPS21P2, CBX3P1, XXBAC-BPG248L24.12, RP11-849F2.10, RNF6, TBX19, CLHC1, PTK2B, ZNF786,
ZNF641, COL4A4, RP11-618P17.4, NPM1P39, SSR4P1, IL16, PILRA, UQCC1, UBA7, PARN, CNR2, CEP76, NPIPB4, DOCK8, AC068522.4, ADCY7, RP11-12P19.2, TOP3A, SLC15A2, U47924.6, FTH1P20, TM2D1, AC079395.1, KCNG4, RP4-635A23.4,
RASAL1, ADAM3A, BUD13P1, DEFB134, VDAC1P4, NFYC, TMEM94, FTH1P12, TSPY11P, SIGLEC28P, ANKUB1, FTH1P10, CYP2D7, KDM2B, SMARCC2, MED12, CTBP2P8, MRO, TAF8, SMYD4, GNRHR2, NAP1L1P2, AC004980.7, LL22NC03-84E4.8, VAV1,
RP11-329A14.1, SYVN1, AC100821.1, RP11-427P5.2, OR4M2, RPL13AP25, NSFP1, UBE4B, RP11-468N14.4, MORF4L1P1, LRFN1, AC011225.1, HSH2D, KRTAP4-4, DUSP8P5, TCAF1P1, AC037482.2, OR5V1, RP11-61G24.1, AC013467.1, TSPY13P, CH17-223I5.1, ELP3, BCRP9, RP11-7G12.2,
RP11-554D14.5, ZNF861P, RP11-598D12.1, KRTAP9-12P, FAM90A16, LOXL3, RP11-882I15.1, ANKRD44, OR6C70, RP11-775E10.1, ZNF841, WBP1LP4, BPY2DP, DEFB115, RP11-453O22.1, RP11-1023L17.2, DCK, TSPY12P, RP4-775C13.2, SLC25A45, FABP3P2, RP11-485B17.5, KRTAP23-1, PIGPP4, CES4A,
DEFB108E, RP11-361A23.2, INPP5D, OR8I1P, RPS6KA1, JCHAINP1, CLK2, FASTKD4, AC009969.1, RP4-775D17.1, RP4-771M4.2, HNRNPA3P6, OR4A1P, PROCA1, RP11-100N21.1, KRTAP4-2, HPS1, OR2U1P, C5orf63, TRMT112P2, KLHL18, RP11-791G16.5, PRRG2, RP5-1193P9.4, DENND1A,
IGKV2D-19, DTX2P1, RAB29, RP11-54P19.1, RBMY2CP, RBMY2DP, AC004006.2, RPL23A, MAB21L1, OR2A41P, RBMY2AP, FRRS1, IGHV1OR16-2, AC006548.26, DENND4B, CTC-394G3.2, GMIP, PRYP2, AC010492.4, IGHVIII-47-1, CH17-223I5.10, SEPTIN14P1, RP11-697G4.4, RP11-79C23.1, PIK3R5,
RP11-419L9.1, POLDIP3, DCP2, RP11-760D2.12, RBMY2KP, RP5-1068H6.1, RAB28P4, DISP1, CT47A6, RP11-572C15.3, KRTAP9-8, RP11-600G3.1, RP11-292K15.2, UBTF, SLC2AXP1, ASB1, RP11-515C16.1, RP11-284L19.1, SLC20A1P1, RC3H2, ABHD14A-ACY1, AC092421.1, RP11-646E18.3, DEFB114, ARHGAP30,
SNURF, CYCSP41, RP11-485B17.3, RP11-955H22.2, TBX6, ANKRD54P1, RP4-813F11.3, CTD-2533K21.2, RP11-536C10.2, RP11-528M18.3, OR8U8, KRTAP20-3, TSPY16P, RP11-575G13.3, RP11-557C9.3, RPS27P1, OR8K5, RP11-330H6.5, ME2, RP11-758B24.1, RP11-178A10.3, RP11-395B20.2, KRTAP19-6, RP11-144A16.4, AP1B1P2
